Transcription factor: MYSM1 (Myb like, SWIRM and MPN domains 1)
Species: Homo sapiens
Database: ChEA3 tissue library, muscle
Content: genes co-expressed with the factor in samples of this tissue

Co-expressed genes (300):
DMTF1, CEP95, NKTR, CCNT2, NIPBL, SREK1, TRIM33, DICER1, TCERG1, ZKSCAN8, ARID2, BPTF, NR2C2, SETD2, BRAF, MLLT10, ZNF655, ZNF207, NF1, SCAF11, RBM26, PNISR, C2CD5, QSER1, NFAT5,
PHIP, ZFYVE16, ANKRD17, ZNF292, KMT2A, RSF1, USP34, CPSF6, PRRC2C, ALMS1, ATAD2B, RBM39, PIAS1, DGKH, U2SURP, MTX3, RBM25, PAXBP1, NAA25, BDP1, POGZ, TENT2, MON2, SON, EMSY,
ZNF326, DCAF16, DDX17, PBRM1, KMT2E, BTAF1, OGT, TET2, ZC3H11A, RBM5, NCBP3, RNPC3, CPLANE1, DHX36, LATS1, FAM135A, USP45, RBM12B, ZFC3H1, RALGAPB, CCDC14, TAS2R15P, NSD3, PRR14L, AFF4,
AC092881.1, SENP6, MKLN1, MAK, PRP4K, LUC7L, FNBP4, OCLM, CCNT1, TAS2R30, MARCHF6, POU2F1, DOP1A, RIMKLB, MPHOSPH9, HEATR5B, LCOR, PSMD10P1, AP000769.1, TAS2R18P, PRSS48, VPS54, THOC1, BAZ2B, RP11-311B14.1,
NHLRC2, SP1, WDFY3, FGD6, CHD9, SF3B1, ARHGAP5, PPP1R12A, LRBA, WDR33, HIVEP1, WNK1, TPR, MDM4, PTBP2, ZDBF2, GOLGB1, PAPOLA, BMPR2, PHC3, ZDHHC17, ABI2, DMXL1, BOD1L1, ATXN7,
ATF7IP, CHD2, PDS5B, SLC25A36, ZNF644, JMJD1C, RP1-37M3.8, MALT1, ZNF507, NUFIP2, ZNF587, ATRX, PUM2, CLOCK, LRRTM3, GSK3B, RAPGEF6, RBAK, CDC73, UBN2, TASOR2, PIKFYVE, TJP1, RP11-82O19.2, PIK3C2A,
OTOGL, RP11-820K3.2, RP11-568G11.4, YTHDC2, SETP10, RP11-33B1.1, SETD5, ZDHHC21, HDAC1P2, DMXL2, SYNRG, UBXN2B, SMCHD1, ARHGAP32, SRSF11, ZC3H14, PHF3, HECTD4, OGA, AKAP11, TMEM161B, MYEF2, CRLF3, RP11-393I2.2, CTD-2381F24.1,
GARNL3, ATXN2, ZMYM2, SUPT20H, HNRNPRP1, MTMR7, SLK, CDK12, AMELX, INO80D, EBLN2, RP11-157K17.5, AFDN, HACE1, ERCC6L2, HYCC2, ZMAT1, PKN2, BRWD1, RPL7L1P10, RFX3, PLET1, ASH1L, DDX18P1, MAP3K2,
GPATCH2L, RP11-415D17.1, EFCAB13, NCOR1, GTF3AP2, CARF, HELZ, MBTD1, TARBP1, MTCYBP14, ZNF587B, ANKHD1, UTRN, ZNF638, THOC2, SENP1, MARCHF1, TRIP12, ZNF767P, ZBTB37, PAPOLG, ANKRD36, MPDZ, RBFOX2, BLTP1,
ANKRD36B, ZNF782, GAPVD1, AC024067.1, CEP295, ZNF514, PHF20L1, RESF1, CFAP44, RP11-342L8.2, EP300, LARP4, BTF3L4P4, LNPEP, KMT2C, AAK1, RP11-573M3.3, MAPK6P3, CNOT1, ZNF451, EPM2AIP1, RICTOR, RP11-263K4.1, RPS2P44, FAM120B,
ZNF195, RAPGEF2, BMP2K, FIGN, MED13, RP11-358D17.1, CENPC, ZNF700, MGA, BIRC6, AGO3, NPAT, ITCH, RUNX1T1, ZNF800, CCDC66, CACYBPP1, ALG13, FUBP1, DLG2, POLI, RANBP2, LPGAT1, TNRC6A, PANK3,
PAXIP1, RALGAPA1, PBX1, CCDC88A, WDR27, STRBP, REST, WAPL, ARID4A, LUC7L3, KIF21A, KMT5B, STRN, PPP6R3, RC3H1, PLEKHA3, ZNF81, NAPB, CNTRL, KAT6A, LCORL, AASS, ZNF780B, NAA16, DGKE
